# positive regulation of neurotransmitter secretion

Organism: Caenorhabditis elegans
Source: Gene Ontology annotations
Aspect: biological process
Evidence codes: IMP mutant phenotype

Any process that activates or increases the frequency, rate or extent of the regulated release of a neurotransmitter.

Genes annotated directly (6):
- ida-1 (Receptor-type tyrosine-protein phosphatase-like ida-1): involved in, IMP PMID:19343207
- slo-2 (RCK N-terminal domain-containing protein): involved in, IMP PMID:25300429
- unc-18 (Acetylcholine regulator unc-18): involved in, IMP PMID:12973353
- unc-26 (Synaptojanin): involved in, IMP PMID:10931870
- unc-32 (V-type proton ATPase 116 kDa subunit a 1): involved in, IMP PMID:22426883
- vha-12 (V-type proton ATPase subunit B 1): involved in, IMP PMID:22426883

Further genes annotated to more specific terms (9):
unc-29, egl-21, egl-8, gar-3, sphk-1, aex-3, aex-1, rho-1, egl-3

Identifier: GO:0001956
Synonyms: up regulation of neurotransmitter secretion; up-regulation of neurotransmitter secretion; upregulation of neurotransmitter secretion
Parent terms: is a regulation of neurotransmitter secretion; is a positive regulation of synaptic transmission; is a positive regulation of neurotransmitter transport; is a positive regulation of secretion by cell
Regulates: positively regulates neurotransmitter secretion
Child terms with annotated genes: positive regulation of acetylcholine secretion, neurotransmission (9)
